Disease: congenital lactic acidosis, Saguenay-Lac-Saint-Jean type
Species: Homo sapiens
Database: GenCC gene-disease validity submissions
Identifier: MONDO:0009069

Genes (1):
- LRPPRC (leucine rich pentatricopeptide repeat containing): strong (autosomal recessive, Labcorp Genetics (formerly Invitae)) PMID:21266382 PMID:26425749; supportive (autosomal recessive, Orphanet) PMID:12529507; definitive (autosomal recessive, G2P) PMID:12529507; strong (autosomal recessive, PanelApp Australia) PMID:21266382 PMID:26510951; 1 more
